Organism: Caenorhabditis elegans
Source: WormEnrichr library GO Cellular Component AutoRIF Predicted zscore
Set type: genes predicted for the term from their co-expression with genes already linked to it

Genes (200):
acy-1, acy-3, aex-3, ajm-1, alg-1, alp-1, apa-2, apl-1, asd-2, atf-2, atgp-1, B0198.3, bam-2, bicd-1, blmp-1, C11E4.6, C34F6.10, cdh-1, cdh-3, cdh-5, cdh-9, cest-16, cfi-1, che-3, chts-1,
clc-8, clec-78, col-76, cor-1, crb-1, ddr-1, ddr-2, deb-1, dep-1, dip-2, dlg-1, dnbp-1, dyc-1, dys-1, egl-15, egl-19, egl-30, egl-44, egl-8, emb-9, ephx-1, epi-1, eps-8, exc-5, exc-7,
F07A11.4, F07C6.4, F10G8.8, F11D5.1, F13D2.1, F14B8.5, F21C10.7, F25F8.1, F26F12.3, F42C5.9, F43B10.1, F54D1.6, fdgt-1, fhod-1, fln-2, frm-3, frm-5.1, frm-7, fut-8, gbf-1, gck-4, gei-1, gei-8, gid-2, gldi-9,
gly-6, gpb-1, grdn-1, hbl-1, hda-4, hlb-1, hum-4, hum-6, ifb-1, ikb-1, inx-1, inx-5, jac-1, jmjd-3.1, jph-1, K09F5.6, ketn-1, kin-2, kin-29, klp-3, lam-2, ldb-1, let-2, let-805, lim-8,
lin-14, lin-17, lin-59, lrch-1, madd-2, mca-3, mig-38, mig-6, mlk-1, mrp-1, mxt-1, myo-3, nab-1, ncam-1, ncx-2, nhl-1, nhr-3, nid-1, nlr-1, noca-2, osg-1, pac-1, par-1, pat-12, pat-2,
pat-4, plc-1, plx-1, plx-2, prmn-1, ptp-1, ptp-3, R03H10.2, rbc-1, rga-9, rgl-1, rig-1, rig-3, rig-6, rpm-1, rrc-1, rsf-1, set-19, set-30, shn-1, slo-1, sma-9, smp-1, soc-2, sorb-1,
spc-1, spv-1, sup-12, sup-37, syd-2, syg-1, syg-2, T13H5.1, T14B1.1, T23F2.2, T28D6.4, tag-278, tln-1, tmc-2, tmem-24, tns-1, tnt-3, toca-1, tsp-14, ttbk-7, tub-2, uig-1, unc-112, unc-115, unc-116,
unc-16, unc-33, unc-36, unc-44, unc-52, unc-53, unc-68, unc-70, unc-73, unc-82, unc-83, unc-89, vab-10, vab-19, W03G11.4, W05F2.4, wdr-62, Y39G10AR.11, Y64G10A.7, Y75B8A.6, zag-1, zfh-2, zfp-1, ZK287.1, zoo-1

Gene list: myosin filament (GO:0032982)
